# Nephrotoxic serum nephritis

Organism: Homo sapiens
Source: DisGeNET, all sources
Class: Disease or Syndrome

Score below 0.1, mostly text-mined (17):
TNF, F2RL1, GDNF, GLP1R, GPI, IL17A, MAP3K5, PPARA, REN, SYK, TRPC6, IKBKG, KLF4, KAT5, METTL8, ITFG1, TIPRL

UMLS: C0948908
